mitochondrial respiratory chain complex i assembly
Homo sapiens, Harmonizome dataset GO Biological Process Annotations

The aggregation, arrangement and bonding together of a set of components to form mitochondrial respiratory chain complex I. (Gene Ontology, GO_0032981)

Link: http://amigo.geneontology.org/amigo/term/GO:0032981
Set type: biological process
Association: gene-biological process associations from curated gene annotations
Measurement: association by literature curation

Genes (16):
ACAD9, BCS1L, COA1, NDUFAF3, NDUFAF4, NDUFAF5, NDUFAF6, NDUFAF7, NDUFS4, NDUFS5, NDUFS7, NDUFS8, NUBPL, OXA1L, TAFAZZIN, TIMM21
